Organism: Homo sapiens
Source: Alliance of Genome Resources disease annotations
Evidence codes: IAGP association of genotype and phenotype

Associated genes (1):
- ZAP70 (zeta chain of T cell receptor associated protein kinase 70): implicated, IAGP

Disease: immunodeficiency 48
A T cell deficiency characterized by a selective T cell defect where circulating T cells exclusively express CD4, CD3, and T-cell receptor-alpha/beta and not CD8 on their surfaces that has material basis in homozygous or compound heterozygous mutation in the ZAP70 gene on chromosome 2q11.2.
Identifier: DOID:0111943
Synonyms: combined immunodeficiency due to ZAP70 deficiency; IMD48; selective T-cell defect; STCD; ZAP70-related SCID; ZAP70-related severe combined immunodeficiency
Parent terms: is a autosomal recessive disease; is a T cell deficiency; is a severe combined immunodeficiency
